Disease: Panic Disorder
Species: Homo sapiens
Database: DisGeNET, all sources
UMLS: C0030319
Class: Mental or Behavioral Dysfunction

Score 0.3 or more (6):
- CCKBR (cholecystokinin B receptor)
- COMT (catechol-O-methyltransferase)
- ADORA2A (adenosine A2a receptor)
- ADRA2A (adrenoceptor alpha 2A)
- HTR1A (5-hydroxytryptamine receptor 1A)
- INS (insulin)

Score 0.1 to 0.3 (14):
ANO2, BDNF, CCK, HTR2A, MAOA, PEPD, PKP1, SLC6A4, SDK2, PRDM11, CALCOCO1, SGCZ, NPSR1, NPS

Score below 0.1, mostly text-mined (155):
SLC6A2, CRHR1, TMEM132D, ARSI, ACE, PTK7, TPH2, ASIC1, GAD1, RGS2, TPH1, LOC110806262, OPN1SW, TSPO, CCKAR, CRH, CRHR2, CRP, ELK3, EPHB1, GLRB, GRPR, HCRT, IL10, APOE,
CREM, CYP2C19, DRD1, DRD4, GABRA6, CBLIF, GRM2, GRP, HP, IL6, KRT7, LEP, NPY5R, SLC3A1, TAL1, TNF, HBHR, IKBKE, SCLY, MIR22, ASIC2, AGT, AGTR1, ALAD, ANGPT2,
AVPR1B, BDKRB1, BDKRB2, VPS51, CDS1, CHRNA4, CLU, CUX1, CYP2B6, AKR1C1, DRD2, ELN, GABBR1, GABRA5, GABRB3, GAD2, GANC, GDNF, GLO1, GPM6A, GPX1, HCLS1, HCRTR1, HCRTR2, HLA-B,
HLA-DRB1, HTR2C, HTR3A, IL1R1, IL2, IL2RB, LDHA, LDHB, LSAMP, MBL2, MECP2, NAGLU, NGFR, NOS1, NOS2, NPY, NPPA, NTRK2, NTRK3, OGG1, OPRK1, OXTR, SERPINE1, PDE4B, PGR,
PON1, MAP2K7, PSAP, PSG5, RGS7, SCN7A, SET, SLC6A3, SNAPC2, SNRNP70, SRD5A1, TACR1, TCF3, THAS, TNFRSF1B, GPR65, KHSRP, AKR1C3, PER2, SGCE, WASF1, TSHZ1, DEAF1, OGA, PSIP1,
TMEM98, SIGLEC7, FOXP3, GAL, NBAS, HECA, GHRL, CFAP46, GFRA4, MANEA, LRRC8E, EFHC2, NPL, DTNBP1, PLA2G4E, TMEM132E, SLC43A2, DYNLL2, DGKH, MPEG1, DAOA, DAOA-AS1, CCL4L1, MIR148A, MIR339,
MIR488, MIR491, MIR579, C20orf181, LINC02210-CRHR1
